Organism: Homo sapiens
Source: miEAA, GO Annotations indirect mature

microRNAs (48):
hsa-miR-3164, hsa-miR-144-3p, hsa-miR-4696, hsa-miR-3671, hsa-miR-4521, hsa-miR-6891-5p, hsa-miR-2115-3p, hsa-miR-607, hsa-miR-93-3p, hsa-miR-5197-3p, hsa-miR-646, hsa-miR-8053, hsa-miR-625-5p, hsa-miR-125b-5p, hsa-miR-15b-5p, hsa-miR-8087, hsa-miR-421, hsa-miR-125a-5p, hsa-miR-586, hsa-miR-134-5p, hsa-miR-296-3p, hsa-miR-6888-5p, hsa-miR-92a-3p, hsa-miR-520d-5p, hsa-miR-25-3p,
hsa-miR-149-5p, hsa-miR-4709-5p, hsa-miR-6820-3p, hsa-miR-3118, hsa-miR-3173-3p, hsa-miR-5186, hsa-miR-598-3p, hsa-miR-4468, hsa-miR-4428, hsa-miR-4450, hsa-miR-3121-3p, hsa-miR-524-5p, hsa-miR-93-5p, hsa-miR-182-5p, hsa-miR-23b-3p, hsa-miR-92b-3p, hsa-miR-6809-5p, hsa-miR-320a-3p, hsa-miR-193b-3p, hsa-miR-16-1-3p, hsa-miR-4484, hsa-miR-31-5p, hsa-miR-3529-3p

microRNA set: regulation of eIF2 alpha phosphorylation by dsRNA (GO:0060735)
